# histone H2AXS139 kinase activity

Organism: Macaca mulatta
Source: Gene Ontology annotations
Aspect: molecular function
Evidence codes: IEA electronic annotation

Catalysis of the reaction: histone H2AX-serine (position 139) + ATP = histone H2AX-phosphoserine (position 139) + ADP. This reaction is the addition of a phosphate group to the serine residue at position 139 of histone variant H2AX.

Genes annotated directly (3):
- ATR (ATR serine/threonine kinase): enables, IEA
- ATM (ATM serine/threonine kinase): enables, IEA
- PRKDC (protein kinase, DNA-activated, catalytic subunit): enables, IEA

Identifier: GO:0035979
Parent terms: is a protein serine/threonine kinase activity; is a histone H2AX kinase activity
